# RFX1 human tf ARCHS4 coexpression

Organism: Homo sapiens
Source: Enrichr library ARCHS4 TFs Coexp
Set type: genes whose expression correlates most with the named gene across public RNA-seq samples
Resource: http://amp.pharm.mssm.edu/archs4

Genes (299):
AC019181.3, ARL5C, GARIN2, CTD-2369P2.12, C16orf82, RPL24P7, RP11-613H2.1, RP11-1379J22.7, TBATA, AP2A1, SOX30, RP11-564A8.4, SELPLG, SPEM1, FCRL6, TMCO4, CCDC9, DPH7, RP11-356M20.2, SPPL2C, RAD9B, MEPCE, ZNF524, GOLGA6L7, NINJ1,
RP11-889L3.1, HOMER2P2, FCN1, GARIN4, RPSAP5, VPS11, RPL36AP21, DENND2D, CSNK1G2, RP11-384K6.6, GTF2IP12, RNF157, RP11-100G15.12, GZMM, SPATA31E1, TBC1D3G, RP11-364B6.2, GOLGA6L2, GSK3A, AC005077.14, C2CD4D, RPL23AP37, AL121578.7, RPSAP43, PRKCH,
TNP2, CTB-88F18.3, RAC2, RPL13AP25, GARIN5B, UBXN6, RP11-24M17.5, SPATA3, NPIPB4, TSKS, GOLGA6L6, AC008914.1, INAFM1, PHOSPHO1, RPS12P21, SH2B1, OR6K1P, GARIN1B, SPAG1, C11orf42, OXCT2, MAP2K7, SPATA31F1, PHF1, REXO1,
MYO1F, ACTL7B, GOLGA6L3P, MROH5, PLCL2, RPSAP10, PROSER3, SPATA32, TBC1D28, TRAPPC2B, RP11-192C21.1, ZC3H18, RP11-578F21.4, CEBPD, RP11-313E4.1, RPL23AP29, CCDC185, RP11-798K23.3, CCDC88C, ELOCP2, RP11-364L4.1, ANXA2R, FNDC8, GOLGA6L17P, PSMG4,
NOC4L, RPS3P7, CCDC63, TBC1D3P1, BPIFA3, TRIM17, DDX20, NME2P1, ZNF707, RP11-77K12.1, RPL27AP, SPATA31A1, LSM7, VN1R32P, RPL23AP48, MOCS2, RP11-621K7.1, RNPEPL1, RP11-404K5.2, LMNTD2, RP11-727F15.14, TSPAN16, GARIN6, ACTL7A, TEX44,
PTMAP3, TSSK1B, RPL23AP43, TMEM191C, RP11-160C18.2, KRI1, TSSK6, ZDHHC19, RPL32P34, PCSK4, ATP1B3, UBQLN3, RP11-364M6.1, RP11-402G3.5, RPS2P55, PREB, LRRC4B, RP11-91K8.4, SLC9A9, RNF151, RTP5, HEBP2, NPIPB6, DHRS7, ARL14EP,
MSTO2P, SPACA4, MRPL9, TSSK2, GOLGA2P6, EPN1, ANKRD13D, OR2H1, RP11-206L10.2, ZNF513, CFDP1, LMX1B, SLC35G6, H1-9P, HNRNPA1P44, CBY2, DHX40, RPL23AP77, SRRM5, SPATC1, ZNF580, RP11-454H13.1, PRM3, ZMYND15, LRCH4,
C20orf141, KIF2B, SPATA31C2, RP11-274B21.2, SLC6A10P, GTPBP1, SPATA31C1, CFAP144P1, AC004453.8, RPL17P44, RP11-16L9.1, TMEM191B, RP11-452G18.2, PSME2P2, RPL24P2, C10orf62, SPDYE10, TXNDC2, CORO1A, HLA-J, FAM157A, CCDC188, AC009474.2, CXXC1, PACS1,
RP11-566K19.5, RPL35P1, ACKR5, DOK2, AC130709.1, FRMPD1, TMEM191A, RP11-483E23.2, C3orf22, GOLGA6C, RP11-486O13.5, RP11-104H15.12, MIA3, RP4-583P15.14, ZNF646, RAB4B, DRICH1, HLA-F, RP11-848G14.5, MYH7B, HINT2, RP11-348H3.2, SPATA31D5P, APOL2, SMKR1,
RPL31P7, CICP27, ZNF74, CTB-134H23.2, TOP3B, HSPA1L, SIRPD, RP11-457D20.2, NFKBIB, HOMER2P1, TNP1, DNAJB8, GTF2IP13, ACTRT2, RP11-1023L17.2, RPL23AP65, GOLGA6L22, RP11-318C24.1, CST13P, CCDC74A, CTD-2248H3.1, LIME1, RP1-292B18.1, GOLGA6L5P, RPSAP74,
RP11-522B15.1, CTD-2521M24.4, RPL5P1, UBALD2, KDM6B, LY6G5C, HOXB7, TTLL8, FAM187B, RP11-1134I14.2, GUCY1B2, PTGES2, GARIN3, RP11-114H24.2, GOLGA6B, RP11-79E3.1, RP11-974F13.5, FOXO3, CTD-2510F5.6, GOLGA8F, PRR30, GS1-393G12.13, FAM238B, RPL23AP8, AC000095.12,
LIMK1, GOLGA6L10, ZSWIM9, ELOA2, PHF23, GOLGA8O, GOLGA6D, IL17RE, FBXL6, EVX2, SPEM2, SLFNL1, RAB38, GTF2IP20, MAP1S, MED25, H1-7, RARA, ADGRG1, CSNK1D, FBRS, STPG3, ANKRD53, SLC35E2B
